Gene set: GOBP_REGULATION_OF_GTPASE_ACTIVITY
Species: Mus musculus
Database: MSigDB 2026.2.Mm, GO biological process
Description: regulation of GTPase activity
Exact source: GO:0043087

Members (149):
Abr Adcyap1 Akt2 Als2 Amot Amph Apc2 Arap1 Arfgef1 Arhgap11a Arhgap24 Arhgap35 Arhgap42 Arhgap44 Arhgef16 Arhgef19 Arhgef5 Arhgef7 Arl2 Arrb1 Arrb2 Asap3 Bbs4 Bcar3 Bcr
Bin1 Ccdc125 Chn1 Coro1c Crk Crkl Dab2ip Dennd1a Dennd1b Dock10 Dock11 Dock8 Dock9 Ect2 Eif2b1 Eif2b4 Eif2s1 Epha2 Epha4 Evi5 Evi5l Ezh2 F2rl1 Gnao1 Gpsm1
Grhl3 Icam1 Iqsec3 Itga6 Itgb1 Itgb1bp1 Kalrn Lrch1 Lrrk2 Map2k1 Mex3b Mkks Mmut Mtss2 Myo9b Ndel1 Nedd9 Net1 Nf1 Ngef Ntrk1 Ntrk2 Odam Pecam1 Pip5k1a
Plxnb1 Plxnb2 Plxnb3 Popdc1 Prex1 Prtn3 Ptk2b Ptprn2 Pycard Rab11fip2 Rab3gap2 Rack1 Ralbp1 Ralgapa1 Ralgapa2 Ralgapb Rangap1 Rap1a Rap1gap Rap1gds1 Rapgef1 Rapgef2 Rapgef3 Rasgrf1 Rasgrp1
Rasgrp2 Rcc2 Rgma Rgn Rgp1 Rgs1 Rgs10 Rgs14 Rgs16 Rgs4 Rgs6 Rgs7 Rgs8 Rhog Ric1 Ripor1 Ripor2 Rrp1b Rtn4r S100a10 S1pr1 Scrib Sema4d Sgsm3 Sh3bp1
Sh3bp4 Sipa1l1 Snx13 Snx18 Snx9 Spry1 Spry2 Srgap2 Syde1 Tbc1d10b Tbc1d15 Tbc1d2 Tbc1d20 Tbc1d30 Tbc1d7 Thy1 Tiam1 Tmed2 Tsc1 Ttc8 Usp17le Usp6nl Vav1 Zc3h15
